Gene set: Contiguous Gene Syndrome
Species: Homo sapiens
Database: Harmonizome dataset DisGeNET Gene-Disease Associations
Link: https://www.disgenet.org/browser/0/1/0/C1855496
Set type: disease
Association: gene-disease associations curated from genetic association studies
Measurement: genetic association by data aggregation from genome-wide association and other genetic association studies

Genes (49):
- IGF1 (insulin like growth factor 1)
- NF1 (neurofibromin 1)
- MSX2 (msh homeobox 2)
- EIF4E (eukaryotic translation initiation factor 4E)
- PDK1 (pyruvate dehydrogenase kinase 1)
- EXT1 (exostosin glycosyltransferase 1)
- STK11 (serine/threonine kinase 11)
- TSC2 (TSC complex subunit 2)
- MFAP4 (microfibril associated protein 4)
- SPRY2 (sprouty RTK signaling antagonist 2)
- ENG (endoglin)
- PRODH (proline dehydrogenase 1)
- PCBP4 (poly(rC) binding protein 4)
- WT1 (WT1 transcription factor)
- RUNX1 (RUNX family transcription factor 1)
- CHD7 (chromodomain helicase DNA binding protein 7)
- KCNE5 (potassium voltage-gated channel subfamily E regulatory subunit 5)
- GPC5 (glypican 5)
- HBA2 (hemoglobin subunit alpha 2)
- SCN8A (sodium voltage-gated channel alpha subunit 8)
- PRKD1 (protein kinase D1)
- STXBP1 (syntaxin binding protein 1)
- MAOB (monoamine oxidase B)
- TWIST1 (twist family bHLH transcription factor 1)
- SHANK3 (SH3 and multiple ankyrin repeat domains 3)
- RPGR (retinitis pigmentosa GTPase regulator)
- ASCL1 (achaete-scute family bHLH transcription factor 1)
- GLI3 (GLI family zinc finger 3)
- OPN1LW (opsin 1, long wave sensitive)
- RAI1 (retinoic acid induced 1)
- PAG1 (phosphoprotein membrane anchor with glycosphingolipid microdomains 1)
- UPK3A (uroplakin 3A)
- TBX1 (T-box transcription factor 1)
- CYBB (cytochrome b-245 beta chain)
- ATR (ATR checkpoint kinase)
- IL1RAPL1 (interleukin 1 receptor accessory protein like 1)
- KANSL1 (KAT8 regulatory NSL complex subunit 1)
- HBA1 (hemoglobin subunit alpha 1)
- MBP (myelin basic protein)
- MAMLD1 (mastermind like domain containing 1)
- PAX6 (paired box 6)
- PKD1 (polycystin 1, transient receptor potential channel interacting)
- NR0B1 (nuclear receptor subfamily 0 group B member 1)
- ACVRL1 (activin A receptor like type 1)
- RPS6KA6 (ribosomal protein S6 kinase A6)
- CRKL (CRK like proto-oncogene, adaptor protein)
- CREBBP (CREB binding lysine acetyltransferase)
- POU3F4 (POU class 3 homeobox 4)
- FOXL2 (forkhead box L2)
